Transit Amplifying (TA) Cell Intestinal Crypt Mouse
Mus musculus, Enrichr library CellMarker 2024

Set type: marker genes of a cell type
Resource: http://bio-bigdata.hrbmu.edu.cn/CellMarker/

Genes (128):
- Rpl35 (ribosomal protein L35)
- Khk (ketohexokinase)
- Reg4 (regenerating islet-derived family, member 4)
- Rack1 (receptor for activated C kinase 1)
- Rplp1 (ribosomal protein lateral stalk subunit P1)
- Rpl36 (ribosomal protein L36)
- Rplp0 (ribosomal protein lateral stalk subunit P0)
- Rpl15 (ribosomal protein L15)
- Dgat1 (diacylglycerol O-acyltransferase 1)
- Fth1 (ferritin heavy polypeptide 1)
- Apoc3 (apolipoprotein C-III)
- S100g (S100 calcium binding protein G)
- Gstm3 (glutathione S-transferase, mu 3)
- Rpl32 (ribosomal protein L32)
- Gna11 (guanine nucleotide binding protein, alpha 11)
- Pigq (phosphatidylinositol glycan anchor biosynthesis, class Q)
- Rps4x (ribosomal protein S4, X-linked)
- Tuba1b (tubulin, alpha 1B)
- Rpl5 (ribosomal protein L5)
- Rpl10a (ribosomal protein L10A)
- Cdhr5 (cadherin-related family member 5)
- Rpl10 (ribosomal protein L10)
- Alpi (alkaline phosphatase, intestinal)
- Guca2b (guanylate cyclase activator 2b)
- Rps11 (ribosomal protein S11)
- Rpl8 (ribosomal protein L8)
- Tspo (translocator protein)
- Rpl19 (ribosomal protein L19)
- Pdgfb (platelet derived growth factor subunit B)
- P4hb (prolyl 4-hydroxylase, beta polypeptide)
- Rps18 (ribosomal protein S18)
- Prxl2a (peroxiredoxin like 2A)
- Chgb (chromogranin B)
- Rpl29 (ribosomal protein L29)
- Slc12a2 (solute carrier family 12, member 2)
- Ran (RAN, member RAS oncogene family)
- Rps13 (ribosomal protein S13)
- Rps27a (ribosomal protein S27A)
- ADH1A
- Kdm5a (lysine demethylase 5A)
- Creb3l3 (cAMP responsive element binding protein 3-like 3)
- Cyb5r3 (cytochrome b5 reductase 3)
- Rpl39 (ribosomal protein L39)
- H2az1 (H2A.Z variant histone 1)
- Rpl13 (ribosomal protein L13)
- Rpl6 (ribosomal protein L6)
- Fabp2 (fatty acid binding protein 2, intestinal)
- Tkfc (triokinase, FMN cyclase)
- Gapdh (glyceraldehyde-3-phosphate dehydrogenase)
- MT2A
- Rpl27 (ribosomal protein L27)
- Pkm (pyruvate kinase, muscle)
- Selenop (selenoprotein P)
- Rpl18 (ribosomal protein L18)
- Crip1 (cysteine-rich protein 1)
- Mttp (microsomal triglyceride transfer protein)
- Apoc2 (apolipoprotein C2)
- Prap1 (proline-rich acidic protein 1)
- Rpl37 (ribosomal protein L37)
- Rpl4 (ribosomal protein L4)
- Aldob (aldolase B, fructose-bisphosphate)
- Mgam (maltase-glucoamylase)
- Fabp1 (fatty acid binding protein 1, liver)
- Actg1 (actin, gamma, cytoplasmic 1)
- Gpd1 (glycerol-3-phosphate dehydrogenase 1 (soluble))
- Khsrp (KH-type splicing regulatory protein)
- Rps5 (ribosomal protein S5)
- Ptma (prothymosin alpha)
- Rpl31 (ribosomal protein L31)
- Rpl12 (ribosomal protein L12)
- Rpl3 (ribosomal protein L3)
- Rpl13a (ribosomal protein L13A)
- Lypd8 (LY6/PLAUR domain containing 8)
- Rps8 (ribosomal protein S8)
- Mdh2 (malate dehydrogenase 2, NAD (mitochondrial))
- Rps21 (ribosomal protein S21)
- Rpl14 (ribosomal protein L14)
- Rps10 (ribosomal protein S10)
- Rpl23a (ribosomal protein L23A)
- Rpl36al (ribosomal protein L36A-like)
- Rps6 (ribosomal protein S6)
- Apoa1 (apolipoprotein A-I)
- Rps25 (ribosomal protein S25)
- Ndrg1 (N-myc downstream regulated gene 1)
- Gsta4 (glutathione S-transferase, alpha 4)
- Rps23 (ribosomal protein S23)
- Zc3h12a (zinc finger CCCH type containing 12A)
- Slc5a1 (solute carrier family 5 (sodium/glucose cotransporter), member 1)
- Rps20 (ribosomal protein S20)
- Pigr (polymeric immunoglobulin receptor)
- Ephx1 (epoxide hydrolase 1, microsomal)
- Cdhr2 (cadherin-related family member 2)
- Spink1 (serine peptidase inhibitor, Kazal type 1)
- Ppia (peptidylprolyl isomerase A)
- Rpsa (ribosomal protein SA)
- Rps24 (ribosomal protein S24)
- Tmsb4x (thymosin, beta 4, X chromosome)
- Gstm1 (glutathione S-transferase, mu 1)
- Rps19 (ribosomal protein S19)
- Rpl11 (ribosomal protein L11)
- Rps9 (ribosomal protein S9)
- Rps7 (ribosomal protein S7)
- Polr2k (polymerase (RNA) II (DNA directed) polypeptide K)
- Rps16 (ribosomal protein S16)
- Npm1 (nucleophosmin 1)
- Rps26 (ribosomal protein S26)
- Gsta1 (glutathione S-transferase, alpha 1 (Ya))
- Papss2 (3'-phosphoadenosine 5'-phosphosulfate synthase 2)
- Aldh1a1 (aldehyde dehydrogenase family 1, subfamily A1)
- Rpl7 (ribosomal protein L7)
- Rpl17 (ribosomal protein L17)
- Atp1a1 (ATPase, Na+/K+ transporting, alpha 1 polypeptide)
- Cbr1 (carbonyl reductase 1)
- Apoa4 (apolipoprotein A-IV)
- Dmbt1 (deleted in malignant brain tumors 1)
- Eef1b2 (eukaryotic translation elongation factor 1 beta 2)
- Gpx4 (glutathione peroxidase 4)
- Ldha (lactate dehydrogenase A)
- Rpl18a (ribosomal protein L18A)
- Gpx2 (glutathione peroxidase 2)
- Snrpg (small nuclear ribonucleoprotein polypeptide G)
- Rpl41 (ribosomal protein L41)
- Eef1a1 (eukaryotic translation elongation factor 1 alpha 1)
- Mrps12 (mitochondrial ribosomal protein S12)
- Rps2 (ribosomal protein S2)
- Ucp2 (uncoupling protein 2 (mitochondrial, proton carrier))
- Rps17 (ribosomal protein S17)
- Rpl27a (ribosomal protein L27A)
